choline kinase activity
Canis lupus familiaris, Gene Ontology annotations

Catalysis of the reaction: ATP + choline = ADP + choline phosphate + 2 H+.

Identifier: GO:0004103
Parent terms: is a kinase activity; is a phosphotransferase activity, alcohol group as acceptor
Aspect: molecular function
Evidence codes: IBA biological aspect of ancestor; IEA electronic annotation

Genes annotated directly (2):
- CHKA (choline kinase alpha): enables, IEA; IBA
- CHKB (choline kinase beta): enables, IEA
